Disease: mucopolysaccharidosis IV
Species: Danio rerio
Database: Alliance of Genome Resources disease annotations
Description: A mucopolysaccharidosis characterized by a deficiency of the lysosomal enzymes galactose 6-sulfate sulfatase (Type A) or beta-galactosidase (Type B) needed to break down the keratan sulfate sugar chain.
Identifier: DOID:12804
Synonyms: deficiency of chondroitinsulphatase; deficiency of N-acetylgalactosamine-6-sulphatase; eccentro osteochondrodysplasia; eccentroosteochondrodysplasia; Eccentroosteochondrodysplasias; eccentro-osteochondrodysplasias
Parent terms: is a mucopolysaccharidosis
Child terms with annotated genes: mucopolysaccharidosis IVA (1); mucopolysaccharidosis type IVB (1)
Evidence codes: IEA electronic annotation

Associated genes (3):
- glb1 (galactosidase, beta 1): implicated via orthology, IEA based on GLB1 (Hsa)
- galns (galactosamine (N-acetyl)-6-sulfatase): implicated via orthology, IEA based on Galns (Mmu)
- ccl38.6 (chemokine (C-C motif) ligand 38, duplicate 6): marker via orthology, IEA based on CCL11 (Hsa)
